pit mucous cell (PMC), Stomach, Gastric Cancer
Homo sapiens, CellMarker 2.0

Papers: Dissecting the Single-Cell Transcriptome Network Underlying Gastric Premalignant Lesions and Early Gastric Cancer. Cell reports 2019 (PMID 31067475)
Tissue: Stomach
Condition: Gastric Cancer

Marker genes (1):
- MUC5AC (mucin 5AC, oligomeric mucus/gel-forming): experiment (PMID 31067475)
